Organism: Caenorhabditis elegans
Source: WormEnrichr library GO Biological Process AutoRIF
Set type: genes linked to the term through PubMed papers that mention both

Genes (24):
- sas-4 (Spindle assembly abnormal protein 4)
- gpa-16 (Guanine nucleotide-binding protein alpha-16 subunit)
- src-1 (Tyrosine protein-kinase src-1)
- mes-1 (Protein mes-1)
- zyg-9 (Zygote defective protein 9)
- gpr-2 (G-protein regulator 2)
- par-3 (PDZ domain-containing protein;Partitioning defective protein 3)
- let-99 (Protein let-99)
- tac-1 (Transforming acid coiled-coil-containing protein 1)
- lin-5 (Spindle apparatus protein lin-5)
- goa-1 (Guanine nucleotide-binding protein G(o) subunit alpha)
- F46C5.9 (WD_REPEATS_REGION domain-containing protein)
- sas-6 (Spindle assembly abnormal protein 6)
- zyg-1 (putative serine/threonine-protein kinase zyg-1)
- hal-3 (uncharacterized protein)
- spd-2 (Spindle-defective protein 2)
- mlc-4 (Myosin regulatory light chain)
- air-1 (Aurora kinase)
- pie-1 (Pharynx and intestine in excess protein 1)
- zen-4 (Kinesin-like protein)
- gpr-1 (G-protein regulator 1)
- cls-2 (Protein CLASP-2;TOG domain-containing protein)
- sas-5 (Spindle assembly abnormal protein 5)
- nmy-2 (Myosin-11)

Set: mitotic spindle elongation (GO:0000022)
